recurrent respiratory papillomatosis
Rattus norvegicus, Rat Genome Database disease ontology annotations

A respiratory system benign neoplasm that is characterized by recurrent wart-like growths on the surface of the larynx, trachea, or lungs, commonly caused by human papillomavirus types 6 and 11.

Identifier: DOID:0081463
Synonyms: congenital juvenile recurrent respiratory papillomatosis; JRRP; juvenile laryngeal papilloma; Juvenile-onset recurrent respiratory papillomatosis; Laryngeal papilloma, recurrent; Recurrent Respiratory Papillomatosis
Parent terms: is a respiratory system benign neoplasm; is a Human papillomavirus infectious disease; is a papilloma; is a Respiratory Tract Infections
Evidence codes: ISO sequence orthology

Genes annotated directly (8):
- Nlrp3 (NLR family, pyrin domain containing 3): ISO PMID:32491958
- Tap1 (transporter 1, ATP binding cassette subfamily B member): severity, ISO PMID:14976605
- RT1-Bb (RT1 class II, locus Bb): severity, ISO PMID:15336778; ISO PMID:19861144
- Foxp3 (forkhead box P3): susceptibility, ISO PMID:28298239
- Pdcd1 (programmed cell death 1): ISO PMID:22322668
- Nlrp1a (NLR family, pyrin domain containing 1A): ISO from OMIM; ISO from ClinVar PMID:25741868
- Cd274 (CD274 molecule): ISO PMID:22322668
- RT1-Db1 (RT1 class II, locus Db1): severity, ISO PMID:15336778
